pancreatitis downregulated
Homo sapiens, miEAA, Published Diseases mature

microRNAs (62):
- hsa-let-7b-5p
- hsa-miR-1205
- hsa-miR-1266-5p
- hsa-miR-128-3p
- hsa-miR-1285-3p
- hsa-miR-130b-3p
- hsa-miR-145-3p
- hsa-miR-146a-5p
- hsa-miR-146b-3p
- hsa-miR-148a-3p
- hsa-miR-149-3p
- hsa-miR-150-3p
- hsa-miR-151a-5p
- hsa-miR-155-5p
- hsa-miR-181a-3p
- hsa-miR-181a-5p
- hsa-miR-181b-5p
- hsa-miR-181c-5p
- hsa-miR-1908-5p
- hsa-miR-192-3p
- hsa-miR-197-3p
- hsa-miR-210-3p
- hsa-miR-222-3p
- hsa-miR-27b-3p
- hsa-miR-27b-5p
- hsa-miR-28-3p
- hsa-miR-320a-3p
- hsa-miR-320b
- hsa-miR-320c
- hsa-miR-320d
- hsa-miR-323a-3p
- hsa-miR-324-3p
- hsa-miR-324-5p
- hsa-miR-340-5p
- hsa-miR-345-5p
- hsa-miR-361-5p
- hsa-miR-374a-3p
- hsa-miR-376c-3p
- hsa-miR-378a-3p
- hsa-miR-422a
- hsa-miR-423-5p
- hsa-miR-433-3p
- hsa-miR-485-3p
- hsa-miR-488-5p
- hsa-miR-505-5p
- hsa-miR-513a-5p
- hsa-miR-518d-5p
- hsa-miR-519b-5p
- hsa-miR-520d-3p
- hsa-miR-532-5p
- hsa-miR-551a
- hsa-miR-584-5p
- hsa-miR-590-5p
- hsa-miR-610
- hsa-miR-628-3p
- hsa-miR-629-5p
- hsa-miR-652-3p
- hsa-miR-654-3p
- hsa-miR-7-1-3p
- hsa-miR-767-5p
- hsa-miR-769-5p
- hsa-miR-92b-3p
